Organism: Nakaseomyces glabratus CBS 138
Source: Gene Ontology annotations
Aspect: cellular component
Evidence codes: IEA electronic annotation

Genes annotated directly (1):
- CAGL0J08888g: part of, IEA

Further genes annotated to more specific terms (2):
CAGL0L04136g, CAGL0I02464g

GO term: gamma-tubulin complex
A multiprotein complex composed of gamma-tubulin and other non-tubulin proteins. Gamma-tubulin complexes are localized to microtubule organizing centers, and play an important role in the nucleation of microtubules. The number and complexity of non-tubulin proteins associated with these complexes varies between species.
Identifier: GO:0000930
Parent terms: is a protein-containing complex; part of microtubule organizing center
Child terms with annotated genes: gamma-tubulin ring complex (3); gamma-tubulin small complex (1)
